Organism: Caenorhabditis elegans
Source: WormEnrichr library KEGG 2019
Set type: genes taking part in a curated pathway

Genes (22):
- ugt-56 (Putative UDP-glucuronosyltransferase ugt-56)
- ugt-23 (UDP-glucuronosyltransferase)
- ugt-50 (Putative UDP-glucuronosyltransferase ugt-50;UDP-glucuronosyltransferase;glucuronosyltransferase)
- ugt-58 (Putative UDP-glucuronosyltransferase ugt-58)
- sqv-4 (UDP-glucose 6-dehydrogenase)
- Y105E8B.9 (Beta-glucuronidase)
- Y39G8B.1 (NADP-dependent oxidoreductase domain-containing protein)
- F08F8.7 (Ribulose-phosphate 3-epimerase)
- ugt-46 (Putative UDP-glucuronosyltransferase ugt-46;glucuronosyltransferase)
- rml-1 (UTP--glucose-1-phosphate uridylyltransferase)
- dhs-21 (L-xylulose reductase)
- ugt-6 (UDP-glucuronosyltransferase)
- R08D7.7 (putative sugar kinase R08D7.7)
- ugt-15 (UDP-glucuronosyltransferase)
- ugt-61 (UDP-glucuronosyltransferase)
- ugt-18 (UDP-glucuronosyltransferase)
- ugt-48 (Putative UDP-glucuronosyltransferase ugt-48)
- R04B5.6 (Sorbitol dehydrogenase)
- R04B5.5 (Sorbitol dehydrogenase)
- ugt-62 (UDP-glucuronosyltransferase)
- Y71F9B.9 (3-hydroxyacyl-CoA dehydrogenase)
- ugt-55 (Putative UDP-glucuronosyltransferase ugt-55)

Gene list: Pentose and glucuronate interconversions
